Regulator (lncRNA or gene): LINC00526 (long independently transcribed non-coding RNA 526)
Species: Homo sapiens
Database: LncTarD

Negatively regulated targets (1):
- AXL (AXL receptor tyrosine kinase): Malignant glioma, transcriptional regulation, cell proliferation(+);cell migration(+);cell invasion(+);cell growth(+);PI3K/AKT/NF-kB signaling pathway(+); PMID 31240814
